Disease: keratosis palmoplantaris striata 3
Species: Rattus norvegicus
Database: Alliance of Genome Resources disease annotations
Description: A keratosis palmoplantaris striata that has material basis in heterozygous mutation in the keratin-1 gene (KRT1) on chromosome 12q13.
Identifier: DOID:0081110
Synonyms: Keratosis Palmoplantaris Striata III; KPPS3; palmoplantar keratoderma, striate form 3; palmoplantar keratoderma, striate form III; PPKS3; SPPK3
Parent terms: is a autosomal dominant disease; is a keratosis palmoplantaris striata
Evidence codes: IEA electronic annotation

Associated genes (1):
- Krt1 (keratin 1): implicated via orthology, IEA based on KRT1 (Hsa)
